Organism: Homo sapiens
Source: ChEA3, ARCHS4 co-expression library
Content: the 300 genes whose expression follows the factor's most closely across public RNA-seq samples

Co-expressed genes (300):
ZNF502, ZNF189, RBM44, RICTOR, UCHL5, TUBE1, RAPGEF6, RANP5, ARID5B, DNM3, IGHV1-67, AGGF1P3, CNKSR1, TLCD4-RWDD3, BNIP3P8, EPS15, RNF103, PTPN20, TIGD1, TBC1D32, DDHD1, MARCHF7, XPNPEP3, KCNV1, TTC3P1,
RWDD3, NRIP1, SDCBP, MYEF2, NXNL2, CFAP69, RPAP2, TP53BP1, GPR137C, FBXO15, RAP2C, FNIP1, RBBP6, EFCAB3, ZCCHC9, INTU, CYP46A1, EFCAB6, ADAM32, HTN1, SRSF6, IGFL4, TRAPPC3L, ZNF718, ZNF37A,
CCDC169, GADL1, HSPE1P6, ZNF112, PRKD3, RFXAP, EPPIN, CCDC144A, SPA17, ZDHHC15, TSPYL1, LDHAL6CP, PYURF, LPIN1, HTRA4, ZNF670-ZNF695, FRK, SPATA6L, RYK, DCTN5, U2AF2, AKR1B15, CCDC122, EFHC1, ZNF677,
TPH2, ZNF37BP, RGPD5, CASD1, MAP1B, SCG5, MRPS21P8, NMS, IQCF3, USP6NL, CLN5, FGF13, TEX9, ZNF23, SCG2, TMC2, FSD1L, ZIC2, FAM228B, GALR1, MIPOL1, DELEC1, CCDC90B, PHC3, NACC1,
ZNF280D, SLF2, EIF5A, HNRNPAB, ZSCAN30, UNC80, ZNF69, HDGF, SETMAR, GCG, PPP4R3C, TEX35, POU5F2, MARCHF6, SCAI, STXBP4, MPPED2, PCDHA4, ANKRD13C, GLS, SLC7A14, FER, EYS, HNRNPL, CEP290,
AK9, DAZAP1, ZNF292, AKAP9, LCOR, HNRNPUL1, FAM171B, SHPRH, TRAF7, DNTTIP2, FCRL5, SPTLC3, TRIM28, ANKRD20A19P, ABCA9, WDR73, PCSK2, SSBP2, CCDC30, ZNF471, DPYSL2, LONP2, APH1A, TKT, SRD5A1,
MAGI2, LCLAT1, ASB3, LHFPL5, TMEM212, ZNF91, ITGB8, N4BP2L2, SZRD1, RPL12, SCG3, RAB35, FAM86MP, PRKCSH, CAPS2, RAB1B, MOGS, DYNAP, KLF8, LRRIQ4, ODF2L, CEP126, THAP12, ANKRD36BP2, GOLGA8A,
RAB5C, FSIP2, PAK3, SRSF10, BAG6, TTR, EIF4G1, CHD9, CSNK1A1, SETD4, BRWD1, PUS7L, NELFB, TCAF2, ZNF891, CTDNEP1, TM4SF4, ASTN2, TTC3, AMN1, GANAB, GSTO2, YKT6, CFL1, KANSL1L,
SAR1B, POTEC, ACOT11, METTL15, TMED9, TIA1, GSG1, ZNF598, PRPF19, ERF, SERINC1, RPL8, SHC4, UGGT2, NPAP1, ADRM1, XRCC2, GTF2IRD2B, PFN1, RPS9, CAPNS1, CYP51A1P3, RALGAPA1, TMEM182, TPMTP2,
SHISA9, ARHGDIA, AGPAT5, LSM11, SRGAP2B, ARRDC3, EIF3C, TPD52L2, P4HB, WNK3, NUDT3, RCC2, SUMO2P16, LRRC59, PES1, ZNF780A, DDX54, ANKRD20A8P, SDF4, MCOLN3, FAM47E, ASPA, RUFY2, ZNF519, UPF1,
OLA1P3, RPL29, SZT2, CHMP4B, KIR3DX1, PPIP5K2, REV3L, MBD5, AKT1, ZNF568, ICA1L, ASB4, CATSPERB, SMC5, B4GALNT2, RPL7A, INO80C, PRMT1, INPPL1, SLFN12L, SART1, INTS1, WSB1, TMEM236, TMEM67,
NME2, CCDC148, CORO1B, SLC22A25, PPP6R1, CENPB, TMEM259, LMNB2, STK33, GNB2, GSTA4, CLUH, CARM1, MAZ, AHCY, WTIP, MTA2, ATP9B, MGAT4B, FLII, CCDC125, ZNF480, WDPCP, MOB1B, NGLY1

Transcription factor: ZNF441 (zinc finger protein 441)
